# pigment cell development

Organism: Sus scrofa
Source: Gene Ontology annotations
Aspect: biological process
Evidence codes: IEA electronic annotation

The process whose specific outcome is the progression of a pigment cell over time, from its formation to the mature structure. Cell development does not include the steps involved in committing a cell to a pigment cell fate.

Genes annotated directly (1):
- ADAMTS20 (ADAM metallopeptidase with thrombospondin type 1 motif 20): involved in, IEA

Identifier: GO:0070285
Parent terms: is a cell development; part of pigment cell differentiation
